Set: TFDP2
Species: Homo sapiens
Database: Harmonizome dataset MSigDB Cancer Gene Co-expression Modules
Description: transcription factor Dp-2 (E2F dimerization partner 2). The gene is a member of the transcription factor DP family. The encoded protein forms heterodimers with the E2F transcription factors resulting in transcriptional activation of cell cycle regulated genes. Alternative splicing results in multiple transcript variants. [provided by RefSeq, May 2010] (NCBI Entrez Gene Database, 7029)
Link: http://www.broadinstitute.org/gsea/msigdb/cards/MORF_TFDP2
Set type: co-expressed gene
Association: gene-gene associations by co-expression of genes across collections of microarray samples
Measurement: gene expression by microarray or RNA-seq

Genes (231):
ABO, IL11RA, CCKAR, MAPT, EXTL3, DKFZP434C153, H3C6, PAX9, COX6A2, MON2, FIG4, KNG1, KHK, RREB1, BCL2, GPLD1, BMP10, SKI, MAGEA9, FAM153B, JRK, IL16, SPA17, ZNF500, FAS,
RAD51D, DGCR5, GJB5, CYP11A1, TRIM24, MC5R, IL13, PAXIP1, KANK3, PRIM2, AQP7, TBX19, NEUROD2, SCAPER, BRCA1, PIGR, CD6, CYP4F2, GPATCH8, NR2C1, PIK3C2A, ESR1, SLC33A1, GYPA, TMEM11,
FNTB, NPFF, COQ7, IFT27, CASP10, AMMECR1, GPR3, ADCY3, TMEM26, POLR2K, ATF2, FUT6, PPP2R5B, IDS, LY9, TFDP2, POU6F1, FLT1, SMYD5, PHF10, FGF18, NXPE3, PITPNA, DOCK1, PIAS2,
KRT2, GRIP2, BARX2, PDE4D, ELAVL2, FOSL1, ARL3, ZBTB40, SLC18A1, TIE1, NR1I2, DNAJC16, SYT5, GRIK5, SLC2A1, GLE1, ZNF592, SIM2, GH1, PPP1R1A, PSMF1, IGKV7-3, USP20, SUPT3H, CTRL,
HIC2, HOXD13, MFN1, TBX5, SLC4A8, S100A5, PTEN, PRKACA, AMOT, TSSK2, ZNF157, GTSE1, ECE1, KLHL18, ATF7, TPD52, SULT4A1, WT1, HTR7, PTBP3, ZBTB33, SGPL1, C1orf216, AQP5, CAMK4,
LTBP4, FSHR, IQCK, MT4, ATP6V0A2, POU6F2, CNKSR1, RUNX2, POLR3D, PVR, CFH, SERPINA4, EN2, RPS6KA5, MSX1, STK17A, NRTN, YAF2, ERC1, EPHB2, OSBP, ATP8B1, HOXD4, OPLAH, MSL3,
WBP4, IRS2, ABCB9, DBT, ZNF141, ZNF33B, OPRL1, ZP2, ZNF266, RAP2C, SULT2B1, SLC16A5, BRD1, CDC73, KRT33A, ATP6V1B1, NF1, FRY, PLEKHB1, NFAT5, CPB2, ATXN3, CYP2E1, ZBTB22, CDYL,
ERCC4, SLC22A6, DPT, KRT86, COL19A1, PTPRB, PSG1, RXRG, MDM2, MLLT10, BNIP1, TANC2, TBC1D22A, BCL2L11, PGM3, IVL, PIK3CB, DRC3, HCRT, P2RY10, CYP2D6, ABCC8, AOC4P, COLGALT2, ART1,
CAMK2G, GPR18, ITIH3, HNF1A, MSH3, NTNG2, FRYL, KRR1, POFUT2, SLC6A11, SURF2, RB1CC1, ABCB10, LCOR, CADM4, CRHR1, SLC4A3, WIPF2, CELA2B, CACNB1, IRF2, MYOZ3, MUC8, NOS2, ASB4,
NRP2, GNPAT, GPR19, SP140, CEACAM4, ZNF134
